Gene list: CP-547632
Species: Homo sapiens
Database: Harmonizome dataset DGIdb Drug Targets 2026
Link: https://dgidb.org/results?searchType=drug&searchTerms=CP-547632
Set type: drug
Association: protein-drug associations by data aggregation and curation
Measurement: association by data aggregation

Genes (43):
SRMS PTK6 PHKG2 FER MARK2 BRSK1 EPHA2 MARK3 MAP4K2 ITK LTK FRK MINK1 SLK TAOK1 PLK4 MAP4K5 ACVR1 MAP4K4 FYN MAPK9 BLK LYN AXL ROS1
VEGFA KDR SRC LCK AURKA PDGFRA AURKB ABL1 RET MAPK14 FLT4 FLT1 FGFR3 PDGFRB MET ALK FGFR1 YES1
